# Hearing Loss, Sensorineural

Organism: Homo sapiens
Source: Harmonizome dataset HuGE Navigator Gene-Phenotype Associations
Set type: phenotype
Association: gene-phenotype associations by automated GWAS curation
Measurement: genetic association by text-mining

Genes (88):
- TLR3 (toll like receptor 3)
- AQP4 (aquaporin 4)
- GJB3 (gap junction protein beta 3)
- GSTM1 (glutathione S-transferase mu 1)
- UBQLN1 (ubiquilin 1)
- MYO7A (myosin VIIA)
- MYO1F (myosin IF)
- NOS1 (nitric oxide synthase 1)
- F2 (coagulation factor II, thrombin)
- IFNG (interferon gamma)
- TRS-AGA2-4 (tRNA-Ser (anticodon AGA) 2-4)
- NOS2 (nitric oxide synthase 2)
- SOD2 (superoxide dismutase 2)
- MIF (macrophage migration inhibitory factor)
- WRN (WRN RecQ like helicase)
- PON1 (paraoxonase 1)
- MRPS18CP2 (MRPS18C pseudogene 2)
- TLR2 (toll like receptor 2)
- NOS3 (nitric oxide synthase 3)
- ITGB3 (integrin subunit beta 3)
- CAV1 (caveolin 1)
- MTNR1B (melatonin receptor 1B)
- CLDN23 (claudin 23)
- TLR9 (toll like receptor 9)
- LTA (lymphotoxin alpha)
- GJB2 (gap junction protein beta 2)
- CFH (complement factor H)
- CYBA (cytochrome b-245 alpha chain)
- WFS1 (wolframin ER transmembrane glycoprotein)
- FOXI1 (forkhead box I1)
- DEFA3 (defensin alpha 3)
- ESRRB (estrogen related receptor beta)
- MTHFR (methylenetetrahydrofolate reductase)
- GJB5 (gap junction protein beta 5)
- GSTT1 (glutathione S-transferase theta 1)
- VEGFA (vascular endothelial growth factor A)
- GJC3 (gap junction protein gamma 3)
- LRTOMT (leucine rich transmembrane and O-methyltransferase domain containing)
- CYP1A1 (cytochrome P450 family 1 subfamily A member 1)
- MT-TS1 (mitochondrially encoded tRNA serine 1 (UCN))
- COL9A3 (collagen type IX alpha 3 chain)
- OTOF (otoferlin)
- TNFRSF1B (TNF receptor superfamily member 1B)
- IL5 (interleukin 5)
- MTRR (5-methyltetrahydrofolate-homocysteine methyltransferase reductase)
- TLR8 (toll like receptor 8)
- HBB (hemoglobin subunit beta)
- ITGA2 (integrin subunit alpha 2)
- MYO1C (myosin IC)
- AQP5 (aquaporin 5)
- LORICRIN (loricrin cornified envelope precursor protein)
- USH2A (usherin)
- TLR7 (toll like receptor 7)
- MBL2 (mannose binding lectin 2)
- MTO1 (mitochondrial tRNA translation optimization 1)
- HSPA1A (heat shock protein family A (Hsp70) member 1A)
- GJB6 (gap junction protein beta 6)
- MT-CYB (mitochondrially encoded cytochrome b)
- MTR (5-methyltetrahydrofolate-homocysteine methyltransferase)
- SLC6A4 (solute carrier family 6 member 4)
- RPS6KA3 (ribosomal protein S6 kinase A3)
- EDN1 (endothelin 1)
- TLR4 (toll like receptor 4)
- IL4R (interleukin 4 receptor)
- MT-TL1 (mitochondrially encoded tRNA leucine 1 (UUA/G))
- SLC26A5 (solute carrier family 26 member 5)
- ESR1 (estrogen receptor 1)
- TLR10 (toll like receptor 10)
- ATP6V1B1 (ATPase H+ transporting V1 subunit B1)
- TRL-TAG1-1 (tRNA-Leu (anticodon TAG) 1-1)
- COL2A1 (collagen type II alpha 1 chain)
- TRNL
- HLA-DQB1 (major histocompatibility complex, class II, DQ beta 1)
- IL10 (interleukin 10)
- KCNJ10 (potassium inwardly rectifying channel subfamily J member 10)
- GJB4 (gap junction protein beta 4)
- TNF (tumor necrosis factor)
- GPX1 (glutathione peroxidase 1)
- F5 (coagulation factor V)
- TECTA (tectorin alpha)
- TRMU (tRNA mitochondrial 2-thiouridylase)
- HLA-DRB1 (major histocompatibility complex, class II, DR beta 1)
- APOE (apolipoprotein E)
- MT-ND5 (mitochondrially encoded NADH dehydrogenase 5)
- IL1B (interleukin 1 beta)
- PON2 (paraoxonase 2)
- SLC26A4 (solute carrier family 26 member 4)
- DFNB13 (deafness, autosomal recessive 13)
